microRNA set: positive regulation of sodium:proton antiporter activity (GO:0032417)
Species: Mus musculus
Database: miEAA, GO Annotations indirect mature

microRNAs (7):
- mmu-miR-26a-5p
- mmu-miR-297a-5p
- mmu-miR-466d-5p
- mmu-miR-466i-5p
- mmu-miR-466k
- mmu-miR-466l-5p
- mmu-miR-541-5p
